Organism: Homo sapiens
Source: Human Protein Atlas

Genes (4):
- AHSG (alpha 2-HS glycoprotein)
- ECM1 (extracellular matrix protein 1)
- IFITM5 (interferon induced transmembrane protein 5)
- PHOSPHO1 (phosphoethanolamine/phosphocholine phosphatase 1)

Gene class: Mineral balance
